Organism: Homo sapiens
Source: KEA3, KinomeScan library
Content: kinases bound by a drug in KINOMEscan assays

Kinases bound (131):
ABL1, ABL2, ALK, ANKK1, BLK, BMX, BRAF, CAMK1, CAMK1D, CAMK1G, CAMKK2, CDK11A, CDK11B, CDK14, CDK15, CDK16, CDK17, CDK18, CDK19, CDK2, CDK3, CDK5, CDK7, CDK8, CDK9,
CDKL2, CHUK, CIT, CSF1R, CSK, DDR1, DDR2, EGFR, EPHA2, EPHA3, EPHA4, EPHA5, EPHA8, EPHB2, ERBB4, FER, FES, FGFR1, FGFR2, FGFR3, FGFR4, FGR, FLT3, FLT4, FRK,
FYN, GAK, HCK, HIPK1, IKBKB, INSR, INSRR, JAK1, JAK2, JAK3, KIT, KPCE, KPCL, LATS2, LCK, LTK, LYN, M4K1, M4K3, MAP3K11, MAP3K20, MAP3K3, MAP3K7, MAP4K2, MAP4K4,
MAP4K5, MAPK10, MAPK8, MARK4, MK01, MK09, MK11, MK12, MK13, MK14, MKNK2, MUSK, MYLK2, MYO3A, MYO3B, NLK, NTRK1, NTRK2, NTRK3, PGFRA, PGFRB, PKAC, PTK2, PTK2B, RAF1,
RET, RIPK1, RIPK2, RPS6KA4, RPS6KA5, SIK1, SLC12A7, SLK, SRC, SRMS, STK10, STK24, STK35, STK36, STK38L, SYK, TAOK1, TAOK3, TEK, TIE1, TNIK, TNK1, TNNI3K, TTK, TXK,
TYK2, ULK3, VGFR1, VGFR2, YES1, ZAP70

Set: NG25
